MFF-DT
Homo sapiens, Enrichr library lncHUB lncRNA Co-Expression

Set type: genes whose expression correlates most with the named gene across public RNA-seq samples
Resource: https://amp.pharm.mssm.edu/lnchub/

Genes (100):
ADAM22, ANK2, APH1B, ARL6, ARNT2, ATP6V1A, BBS2, C12orf76, C21orf140, C3orf18, CAPS2, CC2D2A, CCDC121, CDKL3, CHIC1, CLASP2, COL4A4, COPS8, CPEB4, DMAC2L, DNAJC18, DNAJC24, DNAJC27, FAM13C, FBXL17,
FBXW11, GABARAPL2, GNPDA2, HDHD2, HDX, ICA1L, IGIP, KAT2B, KIDINS220, KPNA5, LOC102723451, LYRM7, MAGI2, MAP1LC3B, MBD5, MFF, MICU3, MINDY2, MKLN1, MOB1B, MORN4, MSANTD4, MTMR10, NDFIP1, NDUFS1,
NKIRAS1, NLGN1, NUDT3, PABPC5, PDP2, PEX12, PFKM, PHYHIPL, PIP4P2, PJA2, PNPLA8, POU6F1, PPM1L, PPP1R9A, PURA, RETREG2, RFTN2, RNF180, RRAGD, RUFY3, SECISBP2L, SLC16A7, SLC2A13, SLC30A9, SLC35A5,
SNX13, SOX6, SPAG9, SPIRE1, TBC1D5, THSD7A, TLCD5, TMEM169, TRIM23, TSPAN7, UBL3, UNC119B, VPS41, WDFY3, WDR17, WDR35, YAF2, ZBTB20, ZDHHC15, ZDHHC17, ZHX3, ZMAT3, ZNF441, ZNF555, ZNF778
